Organism: Homo sapiens
Source: Harmonizome dataset HMDB Metabolites of Enzymes
Set type: metabolite
Association: protein-metabolite associations by manual literature curation
Measurement: association by literature curation

Genes (34):
APOA1 APOA4 APOA5 APOB APOC3 APOE CD36 CEL CES1 CETP CPT1A CPT1B CPT2 DGAT1 DGAT2 LIPA LIPC LIPE LIPF LIPG LPL MGLL MOGAT1 MOGAT2 MOGAT3
MTTP P4HB PLB1 PNLIP PNLIPRP1 PNLIPRP2 PNPLA3 PNPLA4 SLC27A1

Gene list: TG(18:2(9Z,12Z)/18:3(6Z,9Z,12Z)/18:4(6Z,9Z,12Z,15Z))
Link: http://www.hmdb.ca/metabolites/HMDB52645
